Organism: Homo sapiens
Source: TFLink, small- and large-scale evidence

Targets (107):
AMDHD1 AP3B1 APBA3 APC ARHGAP12 ATRAID BANP BMAL1 BRD2 BTG2 C2orf68 C4orf33 C6orf120 CCDC38 CCNH CFDP1 CMTR2 CRELD1 CRIPAK CTSO DDX1 DENND2D EEF2K EIF2S2 ELP3
EMG1 ERCC8 FAM13B FAM222B FBXL8 G6PC1 GPATCH11 GPATCH8 H2AC20 H2AX H2BC21 HCFC1R1 HEATR5B HLA-DMA HNRNPC HYCC2 IKBKB INTS13 INTS4 IQCH IST1 JUP KATNB1 LRRC40 MARCOL
MBOAT7 MELTF MRPL1 MRPL54 MTNAP1 MYCL MYL12B NAPB NCBP3 NDUFAF2 NDUFB3 NKIRAS2 NNT NOLC1 NSMAF PCNA PHB2 PIK3R1 PNPT1 PSMB9 PSMG1 QTRT1 RBM4B RFX1 RICTOR
RPS15 RRM2B RRP15 SCLT1 SLC11A2 SLC25A12 SLC26A11 SP4 SRSF11 TAFA2 TAMM41 TBC1D12 TBC1D5 TLR4 TMEM177 TMEM232 TNRC6B TRA2B TRADD TRAF3IP2 TSEN34 ULBP3 USP15 USP39 UVSSA
VCF1 VPS26C WDR27 WWP2 YJU2 ZMPSTE24 ZSCAN21

Transcription factor: NR1D1 (nuclear receptor subfamily 1 group D member 1)
